Organism: Xenopus tropicalis
Source: Gene Ontology annotations
Aspect: molecular function
Evidence codes: IEA electronic annotation

Genes annotated directly (1):
- cmpk1: enables, IEA

GO term: CMP kinase activity
Catalysis of the reaction: ATP + CMP = ADP + CDP.
Identifier: GO:0036430
Parent terms: is a nucleoside monophosphate kinase activity
